# L-phenylalanine biosynthetic process

Organism: Candida tropicalis MYA-3404
Source: Gene Ontology annotations
Aspect: biological process
Evidence codes: IEA electronic annotation

The chemical reactions and pathways resulting in the formation of L-phenylalanine, the L-enantiomer of 2-amino-3-phenylpropanoic acid, i.e. (2S)-2-amino-3-phenylpropanoic acid.

Genes annotated directly (1):
- PHA2 (prephenate dehydratase): acts upstream of or within, IEA

Identifier: GO:0009094
Synonyms: L-phenylalanine anabolism; L-phenylalanine biosynthesis; L-phenylalanine formation; L-phenylalanine synthesis
Parent terms: is a aromatic amino acid biosynthetic process; is a erythrose 4-phosphate/phosphoenolpyruvate family amino acid biosynthetic process
